# joint

Organism: Homo sapiens
Source: Harmonizome dataset TISSUES Text-mining Tissue Protein Expression Evidence Scores
Set type: tissue
Association: protein-tissue associations from automated text-mining of biomedical literature
Measurement: association by text-mining

The point of contact between elements of an animal skeleton with the parts that surround and support it. (BRENDA Tissue and Enzyme Source Ontology, BTO_0001686)

Genes (1440):
ACAN CRP MMP3 TNFRSF1B MMP13 COMP IL1B TNF ADAMTS5 PRG4 MMP1 ADAMTS4 COL2A1 PHB2 NOTCH1 LAX1 IL1RN ADAMTS3 MRAP SOX9 IL6 BCKDHA TIMP1 GDF5 IL1A
TGFB1 F8 CD4 CMC1 IGF1 DCN TNFRSF11B FMOD PTGS2 IL17A BGN MMP9 BMP2 ALB ALPL ALPP ALPG CD79A CALCA HGD TAC1 BMP7 MMP2 PRTN3 FN1
B2M MATN1 IHH ACP3 CD68 COL5A1 COL10A1 OSM CTSK BGLAP MATN3 TNFSF11 CILP TRIM47 ACE FGF2 CD44 CHI3L1 COL1A1 COL6A2 PTPN22 IVD COL9A1 COL9A2 PTH
MMP14 IL10 TNXA TNXB ADAMTSL2 MMP8 HLA-C COL1A2 SIK1 FRZB ARL2BP MEFV MSLNL CCL2 COL6A3 SMUG1 RAD51 F2 CCN6 RUNX2 VCAN TGFB3 HFE MUS81 TIMP3
TNC LMNA INS FBN1 COL6A1 ANKH NOG TNFRSF1A NPS COL5A2 TIMP2 F9 BEST1 GBA1 HTRA1 KNG1 CFL1 SRMS ESR1 PTHLH NDUFB8 CXCL8 WDFY2 IDS PADI4
ASPSCR1 ASPN COL9A3 CTSB ICAM1 IL6R F7 MTHFR COL3A1 FBN2 HLA-DRB1 FTH1 TLR2 SOD2 DDR2 FTL TCERG1 IL4 FOXP3 ADCK2 SPP1 JUN VEGFA ARSB COL6A4P1
ITGA2 CTSS LUM TP53 TLR4 LEP HAPLN1 COL11A2 SOX5 TSPO COL11A2P1 PLG RAG1 UBE2K RPS19 ZMPSTE24 GPI SELE AMIGO2 LCTL PTGES IDUA HAS2 BMP4 SOX6
MIA RAG2 LYZ FOS ACP1 GSTM1 SCN10A IL2 HSPD1 KLK3 HLA-DRB4 ADAMTS1 ELANE HBA2 VCAM1 MPO SAA1 CTLA4 CAT LCA10 SERPINA2 DKK1 PCP2 CXCL1 CCN2
STAT3 PRKDC NOD2 CHAD B3GAT3 GALNS TRPC4AP TGFB2 VWF CSF2 HLA-DRB5 HLA-A TF CANT1 FGF1 ANKLE1 IBSP CCL3 MMP25 SETD1A WNT9A ADAMTS10 PLA2G1B GDF6 PLAU
UGDH LARS1 RAD52 EME1 COL11A1 PLOD2 HAS1 ITGAM HP MAPK14 HPR PGRMC1 UBR1 DUS4L EMD XRCC4 NCOA1 GSTT4 GSTT1 CASP3 GUSB GLB1 ZNF135 CD34 CTSG
CNMD HLA-DQB3 CDH11 NDUFA5 TRPV1 FGFR3 CCR5 NLRP3 SOST EXT1 S100A8 FLG MS4A4E CP PDPN CFH CCL8 SP9 PLOD1 POMC CTSD ANTXR2 CD163 COG5 C5AR1
XRCC1 HMGB1 LTF IL2RA SLC2A9 MED12 CXCL12 HAS3 PGR AKT1 TNFAIP3 MGAM OR4F29 DEGS1 ENPP1 ADAMTS12 ASAH1 TARS1 MIF WNT16 SLC25A32 RETN S100A12 IGFBP3 PCNA
S100A9 LOX NFKBIA GPR22 TNFSF13B B4GALT7 MMP7 GPC3 SEBOX LTA KCTD5 GREM2 NOS2 LIG4 NFATC1 XYLT1 MYD88 BPNT2 FSTL5 SST CXCL5 BMP3 HIF1A CCR6 TOGARAM2
ZNF716 PPARG CAPN15 CHRNA5 PRRC2A ERCC5 PRELP LSS PIK3C2A ADAMTS17 GAPDH ADAMTS9 ANXA5 GGT1 XYLT2 IL18 CXCR2 CACNA1F JAK2 C1S REXO2 TMTC2 LBH SLC25A48 CD80
AGER KIN F3 PLAT CCL20 IL32 GSTP1 MMD NGF APOE NPY LAMA2 IL1R1 BMP6 CCL5 USO1 MPIG6B MTR ERBB2 FCGR1A LRP5 PIN1 SLC25A29 ERCC2 SMAD2
THY1 HBA1 DCLRE1C AFF3 TGFBR2 MVK TRIM25 NDUFS4 MMP12 ACRV1 BARX1 FBXL15 CD6 F2RL1 FSTL1 CYTIP FGF7 CCR1 CHRNG CXCL10 YDJC PPT1 PTGS1 ZNF469 CXCR3
GH2 FLNB HLA-B IFNG HSPB7 GNPTG HYAL2 NAT2 SP7 XPC HRAS MAPK8 MGP CD40 NAMPT DNTT ARHGDIA TRPS1 SETD2 ANKRD49 ALDH18A1 VDR AP2A2 PLEKHA1 ITGAL
TACR1 CTSC DNAJC15 FTO CALCR ADAMTS15 SELP PTGER4 HHAT SNRNP70 SLC2A10 C3 GPX4 TSPAN9 ADH1B GPX1 VPS13B TNFRSF11A SPARC B3GALT6 FLT1 KRT86 GPX5 SERPINC1 EXO1
ATM MYH3 TRAC FAM78B APOA1 SLC26A2 VIL1 SERPINF2 PSMB8 PHF20 EXOC3L2 CDKAL1 STEAP4 PTPRN2 FYRD1 IL22 BMP5 ALOX5 SRY SMAD3 TYR BSG CARD17P CFB CD86
EIF2AK3 PAPSS2 ZNF155 PIDD1 CCR2 SERPINA1 GLI3 FGF18 GH1 TGFBR1 TRAF6 NACAD GOT2 CHST14 MND1 LHB CD19 C17orf67 CD40LG TRPV4 DNPH1 MC1R ERAP1 CD69 SEC16B
RSBN1 SDC3 F5 IL11 THBS1 PTCH1 OR2M3 EGFR ARID1B LILRA5 CR1 HAND2 MCM8 MTRR CAMP UNG FASLG MARK3 TTR NAA20 CD27 APP FKBP10 MAF HSPA4
THUMPD1 TRAPPC2 CCDC63 SPAG11A MMP17 LCE3B ADAM12 IL33 TNIP1 GORAB PER1 BCS1L WIPF3 NDUFS3 GSTM2 STAT1 BMPR1A TNFAIP6 GOT1 CA2 MXRA5 LIG3 CXCL9 ARMC7 DCT
MLH3 IFNA1 ERCC6 ATPSCKMT VIP SYK IL7R IL18RAP GSTA1 SLC17A5 ARSH ESR2 TIMP4 HYAL1 ADAMTS14 CYCS BMP2K SERPINE1 BRCA1 GSTA3 SHOX GSTA4 ARL11 FGFR1 ERCC4
LCE3C AMD1 FLNA CTSL KLKB1 MDM2 SAA2 CYP4F22 BCAP29 GEN1 CXCR1 MMP10 SHH PHYKPL ERCC1 POC5 INTS11 SPAG11B GSTA2 SFRP4 CSN1S1 CCDC34 IKBKB IDH1 SRXN1
RHOT2 COG2 SERPINB3 SLC35B2 GALNT15 CD38 LGALS3 ASIC3 ERAS SH3BP2 CHRNB4 EDNRA NOCT OMD DNAH8 CCL13 TBX21 CHRD CXCL13 TBCD SLC2A6 PTPN11 PLCL1 DRD4 FGFR2
CHI3L2 APCS CHPF MYH8 KIF1B ADAMTS2 COL18A1 ADAMTS7 NFAT5 WNT5A LY96 TKFC PTER CHRNA3 PTN STAT4 UBA52 PCYT1A SFRP1 MMP16 ARSJ TUB SELL APOL3 CARD16
CDKN2A HGSNAT IGFBP2 PARP1 BAX CASP8 ZNF577 P4HA1 CHST3 RAD54L WNT5B LY86 GABRB3 MID2 MACIR HSPG2 MB IGF2 TGM1 GADD45B CCL4 XRCC3 GABRA6 SMARCA2 SMC5
EVX1 NTRK1 CXCR6 MARCHF2 IL17RA MRE11 ITGA4 EDA BOLA1 HECTD4 AJAP1 FICD CARD8 HLA-E CCND1 MAZ ADAMTS16 IL1RAPL2 EPAS1 INHBA MAGEA3 SF3B3 MLANA HAGHL CCL18
NAT10 ZNF658 ZNF658B MIR146A ACHE WARS2 KRAS HFM1 YIF1B PGF EPO CSF1R FCGR2A FBXO17 IGLV7-43 SPANXN2 MYRF MATN4 EHF JAK3 PLA2G4A SERPINH1 ELAC2 SULF1 HLA-DQA1
APPL1 WRN KIF22 PER2 TLR3 LIG1 ETV3 ANKLE2 IL23A SMAD4 COMT S100A4 MRI1 IL7 JKAMP PGM1 CHIT1 PON1 P2RX3 CLPTM1L BCAN ANKRD20A1 PHTF1 MUL1 IL21
CCR7 PDGFB IGF2BP2 IL15 NCF1 ATP12A MATK WNT3A ADAMTS8 ATP4A SPIN2A SPIN2B OGN JAG1 ITGB2 SHOX2 PIP4K2C PPIA OR10K2 IDO1 SDC4 GCFC2 TLR9 TNFSF10 NCAM1
HRH2 KCTD15 HS3ST4 AMH CLEC3A TRAF3IP2 IMPA1 CXXC5 UBQLNL MOCS2 TYK2 COL5A3 HNRNPA2B1 NAA50 THSD4 CSGALNACT1 HLA-DQB1 NR4A2 WRNIP1 SIRT1 CCN4 EHBP1L1 DIO2 ADAM17 BPI
GNL3 OBI1 NMS FAM120A IDH2 CXCL16 PROS1 WARS1 PSTPIP1 ADRB2 NAGLU ROPN1L DDN DYNLT1 ULK4 TGM4 F2RL3 SOCS3 MCAM RDH11 GNPDA2 COL12A1 CYP1A1 SLC22A4 DLL1
KLRB1 RXRG PRKAR1A TNN LTBP2 RNF34 BRCA2 NRAS CD55 GNPTAB GLI1 FILIP1 A1BG DNAAF4 SNCA BIN1 CFP SLPI SPCS1 IGFBP5 AMBP SMAD7 HMOX1 TRAF1 PTPN12
MARCHF9 ADAM10 TFRC HAMP DMD HMGA2 IGHV4-39 EGR1 ITIH4 CACNA1C CST3 OR10T2 LIF AVIL KLHL42 ACVR1 EME2 PARP11 MYH2 EPYC GMDS CXCL2 TMC6 CRLF1 WNT1
MAPK9 FCGR2B IKBKE OLIG3 ACTG1 ANGPT2 CRH PLEK2 CLU LCK BRSK1 HEMK2 MTOR BRD1 CXCR4 CES1P1 GGT2P BANF1 IFT122 SH3BP5 CYP19A1 CX3CR1 AHSG ELP1 AKAP8L
SARS1 B4GALNT2 ZC4H2 XRCC5 TOP1 FCGR3A PDYN ADAM15 TNFRSF12A LAYN SRC MCF2L SLC5A7 BSN ANO7L1 MIA3 PTPRD PEPD CNR1 TLR1 GLI2 SEMA3A TGM2 COXFA4L2 BCDIN3D
GC SUMO1 SENP6 IGHV3-9 IGHV4-34 FKTN KLK8 SFRP2 SAAL1 ASRGL1 VAT1 PRAMEF20 IARS1 ANKRD11 LARGE1 IL4R ETS2 PTH1R GABRB1 SEMA4B APPL2 SP6 TNNT2 IGHV3-30 HTR2A
MAP4K3 FCRL3 S100A11 SLC29A3 DNER SLX4 GREM1 MSX2 NLRP11 DRD3 FXYD1 APOL2 ADA ABCG2 GABRA2 MC4R NID2 F10 FLAD1 FBXO15 PLA2G2A CXCL6 EED DECR1 NOTCH2NLA
FIGN FUS MDM4 MICA HLA-DQA2 KANSL1 S100B RELA P3H1 NOTCH2 SERP1 PRKCQ SYCP2L SERPINB1 C1R CD248 TRIM21 BUD13 PTGDS PCLAF NR3C1 TGFBI PPIH TNFRSF4 SCAF8
BIRC5 ACTB NF1 PMEL ATF3 IFNB1 EDIL3 AVPR2 GJB6 CAST GADD45G LTB4R KMT2A DLX5 TBX15 PADI2 MMP23B TOR1AIP1 TTN FUT2 MAPK1IP1L OSCAR MEGF6 FGD1 PLCL2
LEPR TNNI2 POLM CCN1 REL LAP3 RUNX1 PTPRC PICALM NLRP12 CALM1 UBE4B NFKBIB KATNAL2 IL23R MATN2 PRSS21 BDNF XRCC6 SIRPA HSD17B10 HMGB2 HPGDS PRF1 NEK10
FBLL1 SLC39A13 MAPKAPK2 PIGY TGFBR3 NGFR CYTL1 REN TUBGCP4 KRT36 COL14A1 WASHC5 HPX CREB1 SLC12A8 CRACR2A HOXD11 SPAM1 GZMB KAT5 DPT GAK RAB6B CHST11 TH
ALLC BOLA2 BOLA2B ADO HBP1 NBPF9 CHRM3 CD5 NBPF15 SNRPA ORM2 PRDM5 VILL MRPL49 EDN1 BCR LYPLAL1 CASR TNMD GSR MCRIP2 THBD NOD1 RARRES2 SIRT6
GPR15 AUNIP TNNT3 BDKRB1 ACTA1 FGF9 PTEN MLH1 DPP4 IFNA2 CLEC2B NOL3 RSPO2 TNFRSF18 CHRDL1 SMC6 SCN1A SLC6A20 DGAT2L6 DEFB103B MIOS CLEC10A SH2B1 MAP2K3 HLA-DPB2
NXT1 ADM CASP9 GLS2 IRF5 HIF3A AR RIN2 ZC3H12D GET4 BMP8B CTHRC1 MAPT CD59 SLC30A8 MET KDM1B RAD54B BOLA3 FST RAD23B FGF23 TARP CKS1B XPA
CCDC62 APEX1 GDF10 MON1A CREG1 JAK1 ATAD5 IGHV5-51 GSTCD CBS SIK3 CLEC16A SOD3 NELFCD TMEM163 LIPM ABCB1 PGLYRP4 MSTN AZU1 TNFRSF14 PPBP BMPR1B ECEL1 LOC102724852
TRIM37 CXCR5 NDUFS7 DHODH PID1 CCR3 SH2B3 RRM2 HOXD13 VIM CTRL GPANK1 PRR13 SLC6A4 FKBP14 PMP22 LGALS1 CEP131 STAB2 CXCL3 KCNK1 SMO ANXA2 TPM1 GNB1
DNASE2 CENPS NT5E MKX PSMC3IP GART MS4A4A C5 ULK1 CYP2E1 APOB FUT4 SRCIN1 NRK CACNB2 CCDC170 APOC1 CHSY1 MME ZFPM1 CITED2 HAND1 RTKN2 YIPF7 KERA
CORT MARCHF3 PLXNB1 PXT1 GJA1 TMEM18 SHBG P4HA3 CYGB SLC2A1 ELN OGG1 GSG1L PRSS1 METAP2 LIFR WDR20 CRYBG1 GGH CDA AIF1 MICB MMP19 TMTC1 AAAS
CCL21 HIP1R PRAMEF9 SULT2A1 CAV1 BTNL2 ECI1 OPRM1 CALM3 CALM2 PLOD3 CX3CL1 SLC25A40 PIK3CG CHRNB1 DIP2A ZNF706 APOLD1 OPN3 LST1 CARS1 LEF1 ELOVL6 ADGRV1 SLC12A3
TRPC7 TOP3A NFRKB MED29 PART1 CISD1 ARAP2 RBPMS DNAJC22 GPC5 PHIP MAP1S MAP2K7 CLEC4A TIMD4 SNRPD1 CTNNA2 ART3 SZRD1 RPL5 HIP1 CTPS1 SIN3A STK38 LGALS7B
PGLS TNNT1 HOXA11 PTGIR CXCL17 HOXA13 FANCL SPSB1 NELL1 CNR2 TRANK1 MECP2 CRLF2 TAF8 BAG2 MIR223 CCL24 MNT MGLL CAPN3 CTNNBIP1 IGKV1-17 CACNA1B VAPA PAFAH1B1
PTGDR IRAG2 GRM1 GRM5 CD8A COL6A6 COL22A1 IGSF6 MLXIPL WNT2B IFT88 CHURC1 GNAI3 TCF19 ACSL1 COL27A1 TWF1 DUSP6 RLN1 XPNPEP1 PCOLCE2 FEZF1 PRSS58 FGF13 CCDC88C
SPP2 HTR3A CRCP CILP2 OLR1 MMP27 MAP2K6 GLRA2 SCRG1 AQP1 COL16A1 CAPN2 MRC2 PLCB4 FAIM2 VASN USHBP1 SLC4A4 FBLN1 HLA-DPA1 TUFT1 OSTC ARHGAP44 TNFAIP2 CRTAC1
MYF6 SULF2 RBBP9 OPLAH ITGA10 GGTLC2 PRTG FGB WIF1 WDR11 P2RX2 IGF1R SMURF2 PHLDA1 SYCN USP33 PRG2 ADAMDEC1 DSTN ATG4C PLAUR CAV3 APEX2 SLITRK1 BAG1
DLX6 TRAF5 GFAP SERPINB8 FGG CCDC80 SNRNP40 PDCD5 TNKS ARSA FEZF2 FGF17 TST MT1A SGO1 CNN2 POLK P4HA2 DDO DAP3 IL17RE RXFP2 SMAD5 VCL COL15A1
TMEM54 HDLBP GABARAPL2 DR1 AQP3 SPRY2 NDST1 KIF3A LGALS7 CHST15 IL17RD GPC6 SLC20A2 PROK1 FOXC1
